Organism: Homo sapiens
Source: Harmonizome dataset DisGeNET Gene-Phenotype Associations
Set type: phenotype
Association: gene-phenotype associations curated from genetic association studies
Measurement: genetic association by data aggregation from genome-wide association and other genetic association studies

Genes (8):
- MYF6 (myogenic factor 6)
- TRAK1 (trafficking kinesin protein 1)
- MTMR14 (myotubularin related protein 14)
- DYSF (dysferlin)
- DNM2 (dynamin 2)
- RYR1 (ryanodine receptor 1)
- BIN1 (bridging integrator 1)
- IFRD1 (interferon related developmental regulator 1)

Gene set: Muscle Fibrillation
Fine, rapid twitching of individual muscle fibers with little or no movement of the muscle as a whole. If a motor neuron or its axon is destroyed, the muscle fibers it innervates undergo denervation atrophy. This leads to hypersensitivity of individual muscle fibers to acetyl choline so that they may contract spontaneously. Isolated activity of individual muscle fibers is generally so fine it cannot be seen through the intact skin, although it can be recorded as a short-duration spike in the EMG. (Human Phenotype Ontology, HP_0010546)
Link: https://www.disgenet.org/browser/0/1/0/C0231531
